Organism: Mus musculus
Source: TransmiR v3, ChIP-seq

Level 1: binding at a predicted promoter (1):
mmu-mir-101c

Transcription factor: Kat2b (K(lysine) acetyltransferase 2B)
